Organism: Canis lupus familiaris
Source: Gene Ontology annotations
Aspect: molecular function
Evidence codes: IEA electronic annotation

Genes annotated directly (1):
- GATM: enables, IEA

GO term: amidinotransferase activity
Catalysis of the reversible transfer of an amidino group to an acceptor.
Identifier: GO:0015067
Synonyms: transamidinase activity
Parent terms: is a transferase activity, transferring one-carbon groups
Child terms with annotated genes: glycine amidinotransferase activity (1)
